Organism: Rattus norvegicus
Source: Gene Ontology annotations
Aspect: cellular component
Evidence codes: IEA electronic annotation; ISO sequence orthology; ISS sequence or structural similarity

Genes annotated directly (4):
- Eprs1 (glutamyl-prolyl-tRNA synthetase 1): part of, IEA; ISO
- Gapdh (glyceraldehyde-3-phosphate dehydrogenase): part of, ISS; ISO
- Rpl13a (ribosomal protein L13A): part of, ISS; ISO
- Syncrip (synaptotagmin binding, cytoplasmic RNA interacting protein): part of, ISO

GO term: GAIT complex
A protein complex which mediates interferon-gamma-induced transcript-selective translation inhibition in inflammation processes. The complex binds to stem loop-containing GAIT elements in the 3'-UTR of diverse inflammatory mRNAs and suppresses their translation by blocking the recruitment of the 43S ribosomal complex to m7G cap-bound eIF4G. In humans it includes RPL13A, EPRS, SYNCRIP and GAPDH; mouse complexes lack SYNCRIP.
Identifier: GO:0097452
Synonyms: gamma interferon-activated inhibitor of translation complex; IFN-gamma-activated inhibitor of translation complex
Parent terms: is a protein-containing complex
